Phenotype: transgene expression undetectable cell specific
Species: Caenorhabditis elegans
Database: WormBase phenotype annotations
Description: The expression of a gene product produced by DNA coded for by exogenous genetic material that has been introduced into the organism is reduced below the threshold of detection in specific cells.
Identifier: WBPhenotype:0001376
Parent terms: is a transgene expression undetectable

Genes whose perturbation gives this phenotype (10):
- cog-1 (Homeobox domain-containing protein): (allele) WBPaper00025135
- eor-2 (EOR-2): (allele) WBPaper00057073
- fozi-1 (Formin-homology and zinc finger domains protein 1): (RNAi) WBPaper00033137
- lin-39 (Homeobox protein lin-39): (allele) WBPaper00044285
- mab-5 (Homeobox protein mab-5): (allele) WBPaper00044285; (RNAi) WBPaper00033137
- med-1 (GATA-type domain-containing protein): (RNAi) WBPaper00004636
- med-2 (GATA-type domain-containing protein): (RNAi) WBPaper00004636
- odr-7 (Nuclear hormone receptor family member odr-7): (allele) WBPaper00002421
- pop-1 (Protein pop-1): (RNAi) WBPaper00033137
- R03C1.6 (ncRNA): (allele) WBPaper00025135
